# polytene chromosome chromocenter

Organism: Drosophila melanogaster
Source: FlyBase phenotype annotations (phenotypic class, or the anatomical structure affected)

Genes whose perturbation gives this phenotype (8):
- c(3)G (crossover suppressor on 3 of Gowen): c(3)G<unspecified> PMID:11642126
- His3.3B (Histone H3.3B): His3.3B<K9R> PMID:29133298
- Invadolysin (invadolysin): Invadolysin<4Y7> PMID:15557119; Invadolysin<1> PMID:15557119
- nod (no distributive disjunction): nod<unspecified> PMID:11642126
- Parp1 (Poly-(ADP-ribose) polymerase 1): Parp1<CH1> PMID:12183365
- Su(var)3-7 (Suppressor of variegation 3-7): Su(var)3-7<14> PMID:16234327
- Su(var)3-9 (Suppressor of variegation 3-9): Su(var)3-9<6> PMID:17151257
- Syx13 (Syntaxin 13): Syx13<ff16> PMID:11642106
